Gene list: Alcohol problem
Species: Homo sapiens
Database: Enrichr library DisGeNET
Set type: genes associated with a disease
Resource: https://www.disgenet.org

Genes (16):
ADH1B, ALDH2, BAG3, BRAP, DDR2, DRD2, DRD4, FAAH, GABRA2, IMPA1, LMO3, MAOA, OPRM1, PHEX, SLC6A3, SLC6A4
